# Gaze-evoked horizontal nystagmus

Organism: Homo sapiens
Source: Human Phenotype Ontology gene annotations

Horizontal nystagmus made apparent by looking to the right or to the left.

Genes with this phenotype in their diseases (19):
- ATP1A2 (ATPase Na+/K+ transporting subunit alpha 2): Familial or sporadic hemiplegic migraine (ORPHA:569, occasional)
- BEAN1 (brain expressed associated with NEDD4 1): spinocerebellar ataxia type 31 (OMIM:117210, frequent)
- CACNA1A (calcium voltage-gated channel subunit alpha1 A): spinocerebellar ataxia type 6 (OMIM:183086, 3/5); Spinocerebellar ataxia type 6 (ORPHA:98758, very frequent); Familial or sporadic hemiplegic migraine (ORPHA:569, occasional)
- CACNA1G (calcium voltage-gated channel subunit alpha1 G): Spinocerebellar ataxia type 42 (ORPHA:458803, frequent)
- FASTKD5 (FASTK mitochondrial RNA regulator 5): (OMIM:621431, 1/1)
- FGF14 (fibroblast growth factor 14): spinocerebellar ataxia 27B (OMIM:620174, 65/119)
- GCH1 (GTP cyclohydrolase 1): dystonia 5 (OMIM:128230, 4/4)
- GRM1 (glutamate metabotropic receptor 1): autosomal recessive spinocerebellar ataxia 13 (OMIM:614831, 3/10); Autosomal recessive congenital cerebellar ataxia due to MGLUR1 deficiency (ORPHA:324262, occasional)
- ITPR1 (inositol 1,4,5-trisphosphate receptor type 1): spinocerebellar ataxia type 15/16 (OMIM:606658); spinocerebellar ataxia type 29 (OMIM:117360, 1/1)
- KCND3 (potassium voltage-gated channel subfamily D member 3): spinocerebellar ataxia type 19/22 (OMIM:607346)
- PAX7 (paired box 7): myopathy, congenital, progressive, with scoliosis (OMIM:618578, 1/5)
- PRRT2 (proline rich transmembrane protein 2): Familial or sporadic hemiplegic migraine (ORPHA:569, occasional)
- RBL2 (RB transcriptional corepressor like 2): Brunet-Wagner neurodevelopmental syndrome (OMIM:619690, 1/2)
- SACS (sacsin molecular chaperone): Autosomal recessive spastic ataxia of Charlevoix-Saguenay (ORPHA:98, frequent)
- SCN1A (sodium voltage-gated channel alpha subunit 1): Familial or sporadic hemiplegic migraine (ORPHA:569, occasional)
- SOX3 (SRY-box transcription factor 3): X-linked intellectual disability with isolated growth hormone deficiency (ORPHA:67045, occasional)
- SYT14 (synaptotagmin 14): Autosomal recessive cerebellar ataxia-psychomotor delay syndrome (ORPHA:284271, frequent); autosomal recessive spinocerebellar ataxia 11 (OMIM:614229, 1/2)
- THG1L (tRNA-histidine guanylyltransferase 1 like): spinocerebellar ataxia, autosomal recessive 28 (OMIM:618800)
- UROC1 (urocanate hydratase 1): Urocanic aciduria (ORPHA:210128, very frequent)

Identifier: HP:0007979
Synonyms: Nystagmus, horizontal, gaze-evoked
Parent terms: is a Gaze-evoked nystagmus; is a Horizontal nystagmus
